monovalent inorganic cation transport (GO:0015672)
Drosophila melanogaster, FlyEnrichr library GO Biological Process 2018

Set type: genes annotated to a Gene Ontology biological process

Genes (56):
CG1090, eag, Elk, Hk, Irk1, Irk2, Irk3, KCNQ, NAAT1, Nach, NaCP60E, Ncc69, Nckx30C, Nha1, Nha2, ppk, ppk10, ppk11, ppk12, ppk13, ppk14, ppk15, ppk16, ppk17, ppk18,
ppk19, ppk20, ppk21, ppk22, ppk23, ppk24, ppk25, ppk26, ppk27, ppk28, ppk29, ppk3, ppk30, ppk31, ppk5, ppk6, ppk7, ppk8, ppk9, pyx, rpk, sei, Sh, Shab, Shal,
Shaw, Shawl, SK, slo, SLO2, tipE
